Organism: Homo sapiens
Source: Enrichr library PFOCR Pathways 2023
Set type: genes read from a pathway figure of a published paper
Resource: https://pfocr.wikipathways.org/

Genes (44):
BUB3 CCNE2 NES MCM10 ATR YWHAH PCNA MCM3 MCM4 EGFR PRKCD BRAF SKP2 E2F4 APC ATM CDK4 MCM7 KRAS CCNB2 PTPRR E2F3 YWHAG CCNB1 YWHAE
SMC1A NRAS BUB1B E2F6 E2F2 E2F1 CCNB1-PS MAPT HDAC2 PRKCH DUSP1 TGFB1 MCM2 PTTG1 CCND2 EP300 HDAC3 FOS E2F5

Gene set: PMC6199573 F1
Study: PMC6199573
